Lysophosphatidic acid receptor 1 (LPAR1)
Therapeutic Target Database, clinical trial target

Gene: LPAR1
Synonyms: Lysophosphatidic acid receptor Edg-2; LPA1; LPA-1; LPA receptor 1; EDG2; EDG 2 receptor
Class: GPCR rhodopsin
Function: Plays a role in the reorganization of the actin cytoskeleton, cell migration, differentiation and proliferation, and thereby contributes to the responses to tissue damage and infectious agents. Activates downstream signaling cascades via the G(i)/G(o), G(12)/G(13), and G(q) families of heteromeric G proteins. Signaling inhibits adenylyl cyclase activity and decreases cellular cAMP levels. Signaling triggers an increase of cytoplasmic Ca(2+) levels. Activates RALA; this leads to the activation of phospholipase C (PLC) and the formation of inositol 1,4,5-trisphosphate. Signaling mediates activation of down-stream MAP kinases. Contributes to the regulation of cell shape. Promotes Rho-dependent reorganization of the actin cytoskeleton in neuronal cells and neurite retraction. Promotes the activation of Rho and the formation of actin stress fibers. Promotes formation of lamellipodia at the leading edge of migrating cells via activation of RAC1. Through its function as lysophosphatidic acid receptor, plays a role in chemotaxis and cell migration, including responses to injury and wounding. Plays a role in triggering inflammation in response to bacterial lipopolysaccharide (LPS) via its interaction with CD14. Promotes cell proliferation in response to lysophosphatidic acid. Required for normal skeleton development. May play a role in osteoblast differentiation. Required for normal brain development. Required for normal proliferation, survival and maturation of newly formed neurons in the adult dentate gyrus. Plays a role in pain perception and in the initiation of neuropathic pain. Receptor for lysophosphatidic acid (LPA).

Drugs by highest clinical status
Phase 2: BMS-986020 (antagonist); BMS-986278; SAR-100842 (modulator)
Phase 1: BMS-986337
Preclinical: BMS-986202 (antagonist)
Investigative: Phosphoric acid monodec-9-enyl ester (inhibitor); Phosphoric acid mono-((E)-dec-4-enyl) ester (inhibitor); Phosphoric acid mono-((E)-tetradec-11-enyl) ester (inhibitor); Phosphoric acid monotetradecyl ester (inhibitor); Decyl-phosphonic acid (inhibitor); Phosphoric acid mono-((E)-dodec-9-enyl) ester (inhibitor); Phosphoric acid mono-((E)-tetradec-9-enyl) ester (inhibitor); (1,1-Difluoro-pentadecyl)-phosphonic acid (inhibitor); Thiophosphoric acid dec-9-enyl ester (inhibitor); ONO-9780307 (antagonist); ONO-3080573 (antagonist); Thiophosphoric acid (E)-tetradec-9-enyl ester (inhibitor); anti-BrP-LPA (antagonist); Tetradecyl-phosphonic acid (inhibitor); ONO-9910539 (antagonist); Dodecyl-phosphonic acid (inhibitor); syn-BrP-LPA (antagonist); Phosphoric acid monododecyl ester (inhibitor); Thiophosphoric acid (E)-dodec-9-enyl ester (inhibitor); Thiophosphoric acid decyl ester (inhibitor); BrP-LPA (antagonist); VPC32183 (antagonist); alkyl OMPT (agonist); T13 (agonist); dodecyl-thiophosphate (inhibitor); oleoyl-thiophosphate (agonist); VPC12249 (antagonist); NAEPA (agonist); Ki16425 (antagonist); dioctanoylglycerol pyrophosphate (antagonist); 2-oleoyl-LPA (agonist); LPA (agonist)
